human papillomavirus 30: curated Gene Ontology annotations
Source: UniProt-GOA
Evidence codes: IPI physical interaction

protein binding (molecular function, GO:0005515)
- E6 (Protein E6): enables, IPI with UniProtKB:A4D2P6 PMID:36115835; enables, IPI with UniProtKB:O00560 PMID:36115835; enables, IPI with UniProtKB:O14936 PMID:36115835
